Organism: Mus musculus
Source: TFLink, small- and large-scale evidence (part 5 of 5)

Targets, continued:
Pramel13, Cebpa, Cln5, Cyb561a3, Slc12a3, Mroh2a, Nrap, Cpsf7, Batf2, Mid1ip1, Pld2, Prdm5, Tomm70a, P4ha3, Cyp26a1, Rxra, Sf3b6, Pink1, Setd3, Barx2, Tubb2a, Cntnap3, Hspa1l, Fbxo44, Vps36,
Usp16, Zfp141, Hadhb, Tmtc2, Naa25, Bcap31, Mrap, Pdcd10, Zfp688, Wls, Hnrnpk, Osbpl9, Ypel3, Arfgap2, Krcc1, Plekhm1, Ankrd46, Brdt, Ripk3, Il12rb1, Fbxw2, Gpr3, Cntnap5b, Igfn1, Ilk,
Gm11116, Drc11, Mmadhc, Etv4, Dmrt3, Hyal2, Zcchc13, Nod1, Cwc27, Galt, B4galnt4, Exoc3l2, Arhgef11, Cited2, Tspyl2, A530016L24Rik, Papss1, Fam219a, Gpr19, Klf15, Fam168b, Tcf4, Slc35f3, Iqch, L1cam,
Hsp90ab1, Them4, Cyp3a13, Snrpn, Tsn, Slc7a3, Zfp672, Cnot8, Zfp764l1, H2bw2, H2ac20, Necap2, Ppp1r14bl, Nme4, Gnptab, Rhbdl1, Ankrd34a, Zfp850, Rflnb, Paqr4, Tiam2, Ptprk, Spats2, Ddx39a, Tbc1d31,
Hat1, Tomm7, Neurog3, Lrrc51, Nav2, Dusp26, Galk1, Mtbp, Spdye4c, Gtf2b, Mims2, Zscan2, Hand2, Trappc1, Appbp2, Epx, Ralb, Tmem14c, Pm20d1, Scg2, Pnisr, Ano8, Dynll1, Trip13, Gm15446,
Sdr9c7, Gm28047, Tcl1, Zfp644, Ppp1r13l, Ccdc148, Klhdc2, Gm20604, Syndig1l, Tm4sf5, Nap1l1, Ikbkb, Ebf3, Gpr35, Tbrg1, Twf1, Cenpx, Slc5a1, Zfp574, Psmb8, Tab2, Ppp3cc, Vps28, Hlx, Hrh2,
Rabep2, Tbx1, Zfp655, Slirp, Gpr149, Gm10300, Eps8l2, Chrnb1, H2ac25, Atl1, Fmn1, Six6, Ppp1ca, Taf9b, Fam162b, Trim3, Zfp827, Foxb2, Vasn, Il2rb, Zfp629, Dpy19l1, Upf3b, Fa2h, Pla2g12a,
Tmem231, Gata2, Smyd1, Creld1, Baiap3, Tor1aip1, Axin2, Nelfb, Gdf6, Prdm15, Htr2a, Plekhb2, Enox1, Fam174b, Septin7, Crygd, Prrx2, Tmem203, Mfng, Cd82, Treml6, Cstf3, Podxl, Wrap53, Fgr,
Abcb9, Lnx1, Dkk3, Parp11, Tnfrsf1b, Psat1, Rbm39, Dhx15, Rgs10, Ergic2, Bambi, Lacc1, Spata2, Dync2li1, Lins1, Slc27a6, Rab2b, Defb36, Smcr8, Gng4, Cabcoco1, Cdyl, Flvcr2, Dock3, Crhr1,
Vwa5b1, Cyp1a2, Sh3bgrl3, F5, Ndst4, Phka2, Adgrg5, Helt, Cep55, Cd72, Mms19, Def6, Cplx3, Gramd1b, Il1r1, Erap1, Cdc16, Mtg1, Slc47a1, Rpl26, Ubxn8, Sptssb, Ankrd37, Spin4, Stoml1,
Mical2, Helq, Rdh10, Dmwd, Slamf1, Prrt1b, Srrm1, Lrrc58, Dynlt3, Alpl, Tipin, Cmya5, Igf1, Sncaip, Stip1, Gfm1, Serpind1, Nlrp14, Kif18a, Tcfl5, Dnttip2, Pik3c2b, Pagr1b, Inpp5a, Saxo1,
Fgd1, Dgcr2, Jak3, Dut, Sfrp2, Matr3, Ankrd2, Bag5, Hpse, Rxfp2, Sbsn, Mreg, Krt13, Vamp3, Isl1, Trdmt1, Ubl7, Gpn3, Inpp4a, Ap5z1, Lifr, Cast, Irs4, Nav3, Dagla,
Zfp28, Agap3, Tbc1d20, Gtf2h2, Kcnh7, Cilk1, Zfp428, Pinx1, Exoc4, Gtf2a1, Cuta, Scrn3, Reep1, Spaca3, Actr3b, Adh5, Htra3, Aste1, Neil3, Tceal5, Ikzf4, Eci3, Ctns, Tmem50a, Gart,
Lrrn1, Phpt1, Dgkg, Lipe, Rbp4, Gimap8, Podn, Ankrd60, Mapk12, Elk3, Timm17b, Rbl2, Kcnk5, Epb41l4b, Runx1t1, Arl2bp, Kif21a, Snrnp70, Gm10762, Dnai3, Ddc, Surf2, Frg1, Foxp1, Slc35f1,
Mgat4d, Adam8, Slc12a2, Bhlha15, Surf6, Cd44, Shisa3, Aqp7, Uspl1, Cenpw, Dpep3, Dnpep, Tmeff2, Tmem265, Zc3h12c, Myo1c, Anapc16, Grin2b, Naa35, Arl2, Cetn4, Inka1, Celf5, Ube2o, Anxa2r2,
Smarcd1, Mboat1, Swt1, Ccdc74a, Rps27a, Ints11, Hbp1, Ikzf2, Ttc33, Wnt5a, Mrps2, Gpr151, Mtcl3, Sh3kbp1, Ttc39d, Appl2, Zfp940, Plxna3, Cep83, Dmrtc2, Gucy2e, Fbn1, Ahnak, Prelid1, Gm28038,
Hoxc10, Foxl1, Rgs14, Pcdh17, Csf2ra, Prtg, Prmt5, Trim63, Pou2af3, Txnrd2, Adhfe1, Trmt11, Zfp2, Ppm1k, Syn2, Gprasp2, Pitpnm1, Proser2, Zfp949, Ppp2cb, Spef2, BC035947, Or10s1, Rcvrn, Gbe1,
Sack1g, Thap1, Zfp456, Atp6v1b2, Gm10778, Gan, Ptprm, Cep350, Sema6c, Ntf3, Gm9821, Cldn10, Rpap3, Zmat4, Rhot2, Rasl12, Gdi1, Itgb3bp, Fbxo3, Zfp458, Sirt1, Gfra3, Ahcy, Calr4, Mvd,
2310009B15Rik, Wsb2, St6galnac4, Tmem144, Nolc1, Tceal9, Hdgfl2, Gipc3, Cited4, Fxn, Gm5475, Cbfa2t2, Ryr2, Vti1b, Rock2, Clpx, Plaat5, Apbb1, Dmac2l, Akna, Ttll3, Tmem218, Fut2b, Inpp5j, Scrn1,
Ssh1, Tmem120b, Ampd3, Trp53i13, Mxd3, Gjb6, Lrch1, Rpusd2, Zfp184, Angptl8, Rad23b, Mrps18a, E2f3, Mylk3, Grsf1, Pum3, Wdr62, Mlf2, Gulp1, Itpr1, Atp2b1, Mbd4, Tmed3, Gm26566, Glg1,
Tspan5, Nsd3, Fcna, Patj, Ly6l, Dcaf10, Ndufb9, Il18rap, Mef2a, Rsl1d1, Zfp114, Cep131, Rbm28, Grb7, Or9s15, Trim9, Galr1, L3mbtl1, Bscl2, Dnal4, Lpar5, Rbks, Kdm5a, Alcam, Kmt2d,
Chrm4, Psmd3, Spast, Cenpm, Pigt, Atp4a, Map4, Syndig1, Thap12, Pex1, BC034090, Rab27a, Msmb, Fgfrl1, Mapkap1, Ankrd13b, Smim10l2a, Malt1, Esam, Ptdss2, Tusc2, Fem1a, Tbc1d5, Card9, Yipf2,
Zmynd11, Ptprb, Tmem108, Pias1, Thbd, Spart, Tmem40, Gm20479, Jam2, Cox6b1, Bok, Ccdc15, Sacm1l, Best1, Zmynd12, Insm1, Mpc1, Hlf, Atosa, Cds1, Stx16, Igflr1, Hipk3, Gm11032, Hnrnpa1,
Slc26a10, Lin52, Ccni, Mtarc1, Gas7, Dpf1, Pygl, Fancf, Oxsm, Tmem121, Pole4, Mrpl3, Slc39a6, Pirt, Csf3r, Bnip3, Tex12, Misp3, Zc2hc1c, Yme1l1, D2hgdh, Zfp871, Dnajb3, Nr2c1, Ccnf,
Tcerg1l, Hgsnat, Slfn4, Hnrnpa2b1, Coq10b, Tnfrsf11b, Ackr2, Acad10, Nhsl2, Zeb2, Zfp658, Shisa2, Cdo1, Zfp882, Fbxw8, Tpi1, Smad7, Sipa1l2, Slc60a2c, Top2a, Scnn1g, Gtf2h1, Eif4enif1, Rsl24d1, Herc1,
Dnajc22, Ndufa9, Ubash3a, Itpr2, Rassf7, Zfp521, Igfbp3, Zdhhc9, Ofd1, Atcay, Spag7, Ttc41, Ccser1, Ost4, Tbc1d25, Utp6, Taz, Magee1, Rptor, Fasn, Actl7b, Brf2, Nr2c2ap, Tgfa, Mcmbp,
Bcr, Stxbp5l, Dapl1, Washc4, Nsun5, Slc45a2, Grik2, Amacr, Cstb, Il17d, Igsf21, Lurap1l, Cnot6, Efna5, Myzap, Rgs4, Frmd3, Ipo7, Ptpn6, Rad51d, Foxb1, Agpat3, Tiam1, Slc45a1, Sowahb,
Bnip1, Uqcr10, Wnt10a, Uqcrq, Gfod1, Vwc2l, Ttc9c, Pcmtd1, Ndufc2, Nfrkb, Syt15, Fbxl5, Trim45, Pmp22, Aqp9, Ankrd10, Dhx32, Casr, Catsper1, Tmem170, Rab5if, Tmem230, Pcdhgb1, Rnf125, Tjap1,
Cry1, Rasl11b, Ripply1, Eloa, Htr2b, Gm3055, Ddx1, Rab15, Msx3, Ly6m, AU040320, Gemin2, Tekt3, Gpr180, Asphd1, Sp7, Asb15, Adgb, Skil, Ablim1, Ccdc174, Nasp, Rnf224, Fig4, Actr3,
Dab1, 1700128F08Rik, Lpp, Csmd1, Atp2a2, Pcdhga4, Tmem126a, Tada1, Spmap2l, Zfp804a, Fut4, Nhlh1, Lamtor4, Ube2e2, Rbm33, Tbc1d2, Fam72a, Gatd1, Stum, Eif3f, Evpl, Rtraf, Lrp2bp, Rtl5, Gstt3,
Sh3bgrl2, Ptafr, Zfp408, Mark1, Elf1, Camkk1, Cyp2d40, Pak4, Riok1, Gls, Mdp1, Trappc12, 1700113H08Rik, Nin, Cldn14, Tmem168, Vps45, Aacs, Vps26a, Insm2, Aco1, Man1a, Slc1a2, Nnat, Dmrta1,
Hnf1b, Ppif, Dnaja4, Csl, Npbwr1, Spag17, Chchd6, Zfyve21, Fitm2, Rce1, Mapk8, Suds3, Rab37, Stx2, Snx13, Lrmda, Adad1, Upk1b, Srcin1, Gfra4, Ola1, Kctd8, Raly, Lrrc4c, Vamp5,
Med9, Tvp23a, Mpi, Eml6, Fam174a, Prdm4, Birc2, Kcnd3, Kif28, Cemip, Ccnb1ip1, Enkur, Kcnv1, Acsl6, Sctr, Mast3, Gtf3c6, Rpl15, Med20, Kif20b, Tox4, Itgb3, Sypl2, Usp14, Adtrp,
Mrpl24, Spg7, Mtor, Ntsr1, Fchsd1, Tmem259, Abi2, Acsm3, Gp1bb, Zbtb34, Zfp667, Pld6, Spdya, Abhd3, Noc4l, Myh14, Smo, Cep290, Supt6, Rnf141, Emc1, Srp72, Frmpd1, Pklr, Adss2,
Wnt7b, Atp1b2, Tgfbi, Prps2, Axin1, Tesmin, Cdc14a, Ankrd13d, Arf3, Steap3, Spock1, Zc2hc1a, Polr3gl, Gphr, Tex14, Anxa9, Adam12, Gprasp3, Rnf207, Ankrd24, Sf3a3, Pofut2, Dtd2, Cntn4, Mmp11,
Mars1, Kiz, Btnl10, Tut4, Ezr, Rer1, Gm28557, Slc13a5, Leo1, Anxa11, Siah2, Nmbr, Ca12, Esrra, BC024139, Plekha7, Neurod2, Tmem258, Pex14, Gnai1, Sohlh1, Pkn2, Slc35e3, Mob1b, Gdnf,
Mphosph6, Bud13, Rpl3, Zswim7, Uqcrfs1, Foxr1, Pitpna, Ftcd, Glp1r, Otos, Npc1, Sstr2, Arid5b, Slc6a21, Sytl4, Ryk, Il12rb2, Cdh22, Zcchc3, Rnaseh1, Slc6a7, Trmt61a, Sh3rf1, Stau1, Socs4,
Gm37240, Krt18, Siglecg, Vps13a, Tmem200a, Ugt1a10, Vps33a, Cfap77, Cct4, Atp5mc2, Prmt3, Cryge, Col6a5, Gle1, Spi1, Psapl1, Fhod1, Hecw2, Doc2b, Nudt16, Tm9sf3, St3gal6, Arl15, Traf2, Cers3,
Klhdc4, Per3, Dvl1, Mlh3, Atg101, Erg28, Muc20, Kcnj11, Steap4, Ccdc83, Mapk1ip1l, Ubl5, Ppp2r2b, BC051142, Pdzrn4, Tln2, Galnt9, Prickle1, Chchd5, Fam124a, Paqr9, Ddx25, Vmac, Ccdc160, Wfdc1,
Rab3b, Efna2, Dmxl2, Nono, Dkkl1, Mlxip, Cfap221, Psen1, Gm9776, Scrt1, Kbtbd6, Sbno1, Ift88, Rpl36, Ppcs, Orc2, Nxph2, Zfp516, Fam168a, Fgf16, Slc7a10, Plscr1, Pir, Shisa5, Slc18a2,
Wipi2, Rec8, Hspa9, Ntn3, Dna2, Rpl22, Meltf, Tmem120a, Dusp14, Rhno1, Prkcg, Serf1, C1qtnf6, Phf21a, Tspan7, F2rl1, Dock2, Gm27021, Msh5, Fam25a, Lypd1, Gabra1, Wwox, Ptpn13, Rexo2,
Rdh5, Taf1d, Hsd17b2, Vps54, Zfr, Timm9, Clpsl2, H2-T22, Mme, Fmo5, Tex9, Nme1, Trib2, Leprot, D430041D05Rik, Fer1l4, Ifrd2, Rab11fip4, Cdh8, Adipor2, Zbtb39, Adm2, Zfp384, Tshr, Nlk,
Erlin2, Ttf1, Mrtfa, Flrt3, Ears2, Mettl2, Gm21863, Ccnd3, Dscam, Ccdc141, Sowahc, Upk2, Niban3, Selenom, Nrk, Ankrd52, Enox2, B4galt3, Zbtb44, Ttc9b, Lpar1, Apba3, Nt5m, Clybl, Syt17,
Cox16, Dnajc5g, Usp51, Catspere2, Spint2, Cux2, Snapc4, Fem1b, Nol12, Rpa3, Hars2, Ddx46, Hrh1, Mkrn3, Rnf157, Rgl3, E2f2, Bcan, Galr3, Ddx3x, Slfn3, Cracr2b, Tsfm, Ms4a7, Syt7,
Pmaip1, Hmgxb3, Cav1, Otop1, Tap1, Phtf1, Sfxn3, Rnf181, Six3, Pold1, Dennd2b, Zfp148, Wdr4, Lpo, Thsd7a, Orai3, Nefh, R3hcc1l, Yju2b, Snx33, Pyurf, Lsp1, Cpa2, Rap1gap2, Fibp,
Grifin, Adcy9, Akr1b7, Rab30, Acox3, Yif1b, Pdgfra, D130043K22Rik, Serpinc1, Gatc, Apmap, Gm20683, Fam89b, Bod1, Tmem132c, Cep170, Tff1, Cntnap2, Ttc6, Trbj2-7, Pcyox1, Ms4a19, Arhgdia, Asrgl1, Ccl27a,
Tgm1, 4930519G04Rik, Mrs2, Mospd2, Iqank1, Svbp, Stx5a, Abcb1b, Shd, Frmd8, Slc38a8, Cfap119, Ctsf, Ttc39c, Stx17, Hibadh, Cyb561, Syn3, Atp6v1c2, Ccm2l, Sult4a1, Rbbp6, Nlgn3, Gabra4, Orai2,
Armc8, Sestd1, Adck2, Hes6, Plpp4, C2, Gskip, Dnlz, Frmd6, Hpdl, Thbs3, Matcap1, Znrf2, Urb2, Jkampl, Scn3b, Slc25a4, Nfe2l2, Slc39a11, Rpl23, Cdca3, Mrpl23, Bmpr1a, Rtn4rl2, Usf1,
Brsk1, Tspan14, Papolg, Slc6a19, Dll4, Timeless, Cirbp, Capza1, Cox6b2, Noc2l, Grik4, Lrrc40, Baz1a, Mpdu1, Fam110d, Dhrs4, Traf3ip3, Asl, Top3b, Metrn, Serinc1, Mtnap1, Spsb3, 9030612E09Rik, Ugt1a6a,
Cimap1c, Krt34, 1700001O22Rik, B3gnt7, Prom1, Lbr, Bri3, Pgpep1l, Ankrd66, Zfpm2, Rspo2, Srgap1, Rbmxl1, Gpatch1, Tlx3, Islr2, Slc40a1, Snrk, Arhgap1, Cped1, Samd10, Klhl24, Stx12, Nup107, Zscan30,
Tbx20, Ndn, Atrnl1, Aggf1, Ctxn3, Gabrg1, Pa2g4, Ablim3, Zfp493, Armc9, Recql5, Fbxo4, Traf7, Aspdh, 1500011B03Rik, Trim56, Fbln1, B3gnt9, Dad1, Glul, Dhdh, Por, Add1, Slc46a1, Apbb2,
Pigo, Rictor, Tlcd3a, Slco4c1, Dnajc2, H2bc14, Anks1b, Myt1, Otp, Coro1a, Zfp109, Acot8, Klf4, Pigyl, Rad1, Il6ra, Pfdn6, Flot2, Heatr5a, Prkcb, Tmem70, Dock9, Kcnj4, 1810062G17Rik, Pin4,
Lrfn5, Minar1, Plek, Krtcap2, Inpp5b, D930048N14Rik, Shcbp1, Pdlim5, Eif2ak3, 4933414I15Rik, Ddit3, Mtres1, Cct5, Ywhag, Cbll1, Ubr4, 1110004F10Rik, Thoc6, Hepacam2, Cpeb3, Sfrp5, Dcaf11, Dpp7, Cpne8, Sptbn1,
Timm10b, Dlg1, Slc26a5, Gng8, Sacs, Fap, Myo3a, Cox20, Cimip4, Tmsb4x, Itga7, Otud6b, Lpar3, Zbtb7a, C1rl, Vwa2, Dennd5b, Fbxo36, Acbd4, Kiaa1522, Rhpn1, Vgf, Cdk18, Rorb, Pigb,
Miox, Retsat, Zfp68, Dok6, Nrsn2, Ptp4a1, Tacc3, H3c1, Prxl2c, Foxq1, Kifc2, Egr2, Kcnj9, Acly, Qtman, Fitm1, Otud4, Glis1, Zfp775, Dydc1, Fgf8, Crhbp, Smim23, Taf7l2, Abhd11,
Zfp37, Rrp1b, Inip, Asph, Il18r1, Tmx2, Eif4e3, Arvcf, Nek2, Usp28, Serac1, B430218F22Rik, Tsku, Gzmb, Agfg1, Sar1b, Tbc1d7, Dnajc19, Ncapg2, Commd9, Rgs3, Pgr, Grm4, Lbhd1, Dhx34,
Josd2, Abhd2, Igsf10, Ccl25, Slc25a14, Nemf, Ebf2, Akr1b1, Isoc2a, Gabrr1, Mapk3, Tmod3, Zbtb21, Hkdc1, Pheta1, Casp14, Rfc4, Cep85, Rragc, Ttll13, Eif3l, Peak1, Tmem220, Syngap1, Faxc,
Tph1, Sh3tc2, Smyd4, Triap1, Ifitm7, Dmap1, Fam229a, Arsa, Nos1, 2700049A03Rik, Dpm1, Tecr, Dll1, Pcsk4, Mical3, Osbp, Dnajc16, Plcxd3, Atp7a, Rps15a, Desi2, Rsph6a, Pebp1, Slc35a1, Wnt3,
Prdm6, Arid5a, Gnat2, Zfp771, Zfp280d, Nr2f6, Uso1, Zbtb11, Ttc24, Nop56, Gjb3, Gnaq, Adgrl3, Gpr137, Fzd10, B230104I21Rik, Hnrnpr, Rtf1, Zan, Polr3b, Cldn19, Mdk, Yjefn3, Clcn7, Zzz3,
Muc3a, Resf1, Kirrel1, Slitrk5, Tmem239, Pramel14, Mecr, Ugt8a, Mrpl41, Zbtb8a, Slc5a3, Tnip1, Sc5d, Prmt9, Gtf3c5, Gpr27, Tceal1, Sdk2, Ndufb5, Efcab3, Pum2, Kdsr, Slc35d3, Gpt2, Mtap,
Lpgat1, Tmem121b, Ddx41, L1td1, Shq1, Cerk, Chpt1, Tcp11l2, Ndufaf2, Champ1, Mrps16, Taf7, Cct7, Frat2, Cyb5d1, Ttll10, Kcnip4, Cmtm7, Use1, Atp13a4, Rbm38, Pwwp2b, Srr, Ripk1, Lamc2,
Dnajc4, Pdgfrl, Pnpla2, Smad2, Zfp275, Gucy1a2, Ltf, Prag1, Aebp2, Ctdspl, Cat, Susd4, Cpne9, Sncb, Bcl7c, Lcmt2, Fkrp, Fhip1b, Kctd2, Ntf5, Ccdc85a, Reck, Ajuba, Stra8, AA986860,
Dipk1c, Dlx6, Bora, Prpsap1, Ccdc22, Qpctl, 4930503B20Rik, Zfp975, Golt1a, Fip1l1, Ank2, Fastkd1, Fez2, Nt5c, Rrs1, Ranbp10, Ptcd2, Fbp2, Hoxb6, Txndc15, Prmt8, Pde2a, Chp1, Lsm10, Tpst1,
Ralgps1, Fancm, Luzp1, Kcnj8, Hook1, Mavs, Caskin2, Sepsecs, Slc8a3, Vma12, Ints10, Nppb, Aaas, Rfxap, Plin5, Sfxn5, Zfp846, Wdr38, Tppp, Smyd5, Wdcp, Prrt2, Scd4, Mims1, Edn2,
Cox6c, Rnf114, Fhl3, Igdcc4, Ppp1cc, Mob1a, Csnk1g1, Anapc15, Vasp, Fev, Dcun1d4, Ablim2, Iglon5, Emc8, Dnase2a, Mrnip, Zfp189, Nup88, 4921504E06Rik, Mfsd11, Syne4, Gm9949, Lrtm2, Brd2, Tab3,
Rfc2, Ndufa12, A230052G05Rik, Krit1, Stard6, Rab34, Rlf, Zscan26, Larp7, Nudt3, Uchl5, Spata22, Psmf1, Tlnrd1, Gipr, Stra6l, Tmem201, Zfp936, Ppm1g, Camk1, Garin5a, Bltp3a, Lmo3, Ppp1r36, Naa60,
Ercc8, Plekhg2, Ankrd54, Tiparp, Cnksr1, Gsc2, Ngb, Ip6k2, Zbtb43, Pias3, Lmo4, Casq1, Rsph10b, Dazl, Gpr107, Fgfr2, Gins3, L3mbtl3, Dpysl5, Metap1, Lrrc47, Asgr2, Niban2, Wapl, AK157302,
Mkln1, Ighmbp2, Neurod4, Pomgnt1, Nr5a1, D630045J12Rik, Aifm1, Spag5, Sccpdh, Thada, Snca, Pms2, Zfp954, Asf1a, Sv2c, Gng5, Sharpin, Rpl21, Alg8, Entpd6, Fgf6, Gimap9, Ufsp1, Tsc2, Phf14,
Abl2, Mtus1, Ube2fb, Nfkbiz, Hic1, Abcc9, Disp1, Tpk1, Kcnh3, Usp25, Arsi, Zmynd8, Prkd2, Myh11, Zfp512b, Myo10, Mfsd12, Sec23b, Exoc6b, Cox10, Ppp1r15a, Ctsk, Ash1l, Pak1ip1, S1pr3,
Tecpr1, Adig, Unc13a, Tmem160, Vmp1, Xrcc6, Tacc2, Magi3, Nubp1, Bcl11a, Tmem232, Pcdh12, Comt, Tmem212, Rnf24, Mpzl3, Aff4, Syt9, N4bp1, Glt1d1, Adamts13, Pafah2, Pfdn2, Kcnd1, Med12l,
Letm1, Hs6st1, Tnfsf9, Slc43a3, Lrrc63, Ralgps2, Ap2s1, Keap1, Dtx1, Gm29394, Tenm4, Mia2, L3mbtl4, Dchs1, Msh6, Rfxank, Specc1, Rpl41, Epha10, Leng9, Tsc1, Ryr3, Fpgt, Tmem140, Msx1,
Dus2, Oprd1, Slc38a3, Ferd3l, Dennd4a, Ccnb1, Tmem248, Lrrc46, Tubb3, St6gal1, Hipk1, Rpap2, Sulf1, Abcc3, Iffo1, Tmem38a, Stxbp2, Arl6ip1, Zfp988, Jph2, Upf1, Slc39a5, Abce1, Tbc1d23, Fam81a,
Cpn1, Atxn7l3b, Ifi27, Slc15a1, Hcfc1r1, Spmip6, Ltbp1, Zglp1, Usp27x, Zdhhc18, Ndufa6, Gna11, Creb3l4, Slc35f5, Kit, Ccdc149, Rpl27, Klhl32, Nt5dc3, Triqk, Sema6a, Tmem117, Zfp335, Ccdc112, Laptm4a,
Zfp119b, Ylpm1, Btbd18, Spire1, Lzts2, Rpl35, Rgma, Tbc1d4, Gprc5c, Prss45, Prxl2a, Acsl1, Pcgf3, Ppp1r12c, Cyp1b1, Nrl, Atp6v1h, Cdk2, Pole, Atad3a, Prop1, Tox, Kntc1, Per2, Gbp9,
Ccne1, Depdc1a, Spring1, Rims1, Dcp1b, Igfbp4, Ciart, Cth, Cracd, Slc7a2, Pus10, Tmem192, Tubgcp4, Bmyc, Klhl5, Gm9996, Zfp597, Zbed6, Tdrd1, Pcgf5, Tmem60, Rdx, Tac2, Mcur1, Alg6,
Pdik1l, Tsc22d3, Gm37988, Dym, Cd1d1, Cys1, Bmper, Tmem151a, Pde5a, Rad17, Atp9a, Adora1, Gsx2, Zc3h12b, Gm8237, Bnipl, Osgin2, A730061H03Rik, Syt5, Tesc, Macf1, Atoh7, Sst, Tas1r1, Qtgal,
Zkscan8, Nkx2-1, Glyr1, Scn1a, Zfc3h1, Gnl2, Tnp1, Cerkl, Mlycd, Rbm22, Gm9925, Slitrk3, Slc14a1, Slc8a2, Vopp1, Myadml2, Slc52a2, Nmu, Ppp6r1, Chrna7, Tcof1, Pigg, Psme3, Psmb9, Rp2,
Rhoa, Castor1, Veph1, Gde1, Fhl4, Sqstm1, Cit, Extl1, Ero1a, Ralgapb, Gm19345, Ezh2, Tbcc, Lrrk2, Prima1, Pla2g5, Ppib, Mrpl28, Art1, Tbx4, Psd2, Rhbdl2, Knstrn, 1600014C23Rik, Gtf2a1l,
Elovl4, Sart1, Arl6ip5, Dlc1, Crx, Acp1, Pla2g15, Tmem38b, H13, Podxl2, Pdk4, Ppp2r2c, C1galt1c1, Irgc, Kdm2b, Rab17, Nudcd3, Prkar2b, Asb10, Rpusd1, Zw10, Dclre1c, Prkca, Foxk2, Ap1s2,
Ik, Timp3, Nae1, Psma7, Lhpp, Yipf6, Med27, Eaf1, Phxr2, Tgif1, Zfand5, Ceacam2, Slc25a23, Dbf4, Nedd4, Kif26a, Zcrb1, Slc38a6, D930020B18Rik, Chpf, Srsf9, Fzd1, Slc30a4, Top1mt, Vegfc,
Kcnk3, Tgoln1, Rhpn2, Cul7, Slc67a2, Wdr1, Upb1, Eral1, Hal, Ndfip2, Glrb, Ddias, Nrgn, Gldc, Th, Trmt6, Hoxb13, Hsd17b10, Gnl3, Prss41, Aurkb, Mosmo, Atp5f1c, Uchl3, Mterf2,
Ugdh, 1700064H15Rik, Tmem115, Acss2, Fut10, Abi3, Dcaf4, Eef1akmt4, Clip1, Uqcrb, Suox, Unkl, Pou5f1, Msgn1, Bola3, Pcmtd2, Npdc1, Retreg1, Fbxl17, Brpf1, Klhl22, Vsig8, Tmem91, Cd109, Acat3,
Ddx11, Czib, Plppr5, Glce, Spats2l, Acacb, A2m, Trgv3, Rbm48, Lamp5, 1700056E22Rik, Egfl7, Agrn, Smap1, Arl8b, Tiprl, Cyrib, Otop3, Parp8, Wdr74, Arhgap25, Fermt1, Pex3, Nek3, Rph3al,
Arhgap28, Wasl, Yif1a, Ranbp17, Tenm1, Synpo2l, Pdgfc, Upf2, Kcnb2, Gm13889, Map3k9, Mrpl35, Slc60a2a, Ythdf2, Ppp1cb, Gm44503, Josd1, Ap4s1, Chrd, G3bp2, Ndufs8, Fgl2, Sgk3, Dynlt2b, Lrguk,
Atp5me, Ints12, Kcna4, Plat, Npy2r, Gabrq, Mrpl50, Tcam1, Lima1, Rbm27, Osbpl5, Fam171b, Ccdc117, Bmf, Gss, Trabd, Ntn1, Nkd2, Abcd2, Selenok, Nhsl1, Mknk1, Topors, Cd164, Dpep2,
Uba7, Trim32, Atxn7l3, Acin1, Nectin4, Slc16a5, Brix1, Polr2c, Qrfprl, Mipep, Pusl1, Itpk1, Spef1, Wfdc11, Herc3, Chrnb2, Junb, Dazap2, Casd1, Safb, Slc12a8, Ttc7b, Bbs5, Mfge8, Plekha5,
Atg4b, Npffr2, Nfic, Edem2, Haao, Drc3, Nfkbie, Adrb2, Coa6, Zfp932, Mrps30, Fyb1, Slx4ip, Tbp, Ypel2, Asic2, Slc25a12, Id2, Scarb1, Msto1, Six2, Rabep1, Mocs1, Ttc9, Adgrg1,
Chic2, Siral2, Vti1a, Paxbp1, Zcchc7, Tubb6, Rpgr, Nmi, Ilf3, Mettl26, Stil, Smad5, Fetub, Slc30a9, Gm8113, Kif24, Agpat5, Ube3b, Gpsm3, Ppme1, Nipal3, Camsap1, Slc29a1, Gpr6, Lgi2,
Tob2, Zgrf1, Diaph1, Tm7sf3, Mcidas, Nuak2, Kpna6, Rps11, Cmtm5, Prkar1b, Nrbp1, Lin7b, Ino80c, Ccdc32, Cfap45, Rilpl1, Hddc2, Sycp1, Odad2, Aim2, Hsd17b14, Rcbtb1, Bdh2, Coq6, Sfxn4,
Atp13a2, Dcaf12, Calm3, Smarca4, Tub, Spns1, Eef2k, Hp1bp3, Lin28a, Carinh, Atg10, Pla2g4a, Sde2, Kpna7, Slc12a1, Rgs7bp, Gm10271, Ogfrl1, Pja1, Cadm3, Rad51c, Arl16, Ttyh3, Hrk, Rai2,
Tbl1x, Atp1a3, Carf, Kremen1, Efcc1, Vav2, Elmo2, Ppp2r2d, Nell1, Mybbp1a, Emsy, Taf6l, Dusp16, Tgif2, Actr1b, Eml2, Engase, Atxn7l1, Grhl2, Slc1a3, Nmd3, Eomes, Zdhhc8, Eif4ebp2, Pnrc2,
Smurf2, Inpp5f, Psd3, Pcid2, Col6a1, Zfpl1, Lyrm1, Ankmy1, Wdsub1, Zfp41, Fam114a1, Tbx2, Arl4c, Pknox1, Pnpla3, Shkbp1, Map4k1, Cables1, Igfbp5, Nras, Chrnb4, Thoc1, Gps1, G6pdx, Ptpro,
Mrtfb, Pitpnm3, Rsph1, Carmil3, Psmc4, Zfp46, Frem1, Ric3, Kcp, Osbpl10, Hist1h2ap, Ucp3, B3galt4, Ddx52, Ostc, Rnf122, Plekha4, Heatr3, Gmfg, Ak8, Fcmr, Ss18, Pola2, Pex16, Eri3,
Tigd5, Nxf1, Gas2, Park7, Ldlrad2, Klf17, Akap7, Ghsr, Nbl1, Sec22b, Bloc1s1, Ptk7, Nmnat2, Tlcd5, Ddx54, Lzts3, Rnf38, Grhpr, Abtb1, Mycbpap, Kiss1r, Tdrd6, Hint3, Mlec, Commd5,
Tzmp1, Afdn, Fbxl20, Tbc1d8, Efna1, Lrrfip1, Etv2, Nucb1, Adamts16, Dcc, Stimate, Tmem200b, Cenatac, Gm7276, Myo3b, Agbl4, Hsp90aa1, Zfp292, Ndel1, Lrig1, Gpc3, Hdac11, Rbm3, Brcc3, Tmem238l,
Gm17324, Tcf23, Atp6v0b, Cyp11a1, Zc3h13, Selenoh, Kdm1b, Cenpn, Septin3, Ezh1, Cacng8, Kcnk6, Vwa3b, Atp5f1d, Klhl35, Pgc, B3gat1, Ccdc38, Tm9sf4, Zdhhc25, Abca3, Lrrc36, Atg4c, Dnase1l1, Esr2,
Bhlhe41, Tubgcp6, Oma1, Tbc1d16, Rnf215, Fam20a, Tcf24, Abhd8, Prr35, Dnah7a, Psme4, Pcnx3, Sugt1, Med22, Ptgds, Glrx2, Fam53b, Hormad2, Fam8a1, Got1, Myo1b, Dck, Clk2, Efcab11, Mzt1,
Klf7, Fkbp15, Pax8, Olfml2b, Atp4b, Sox10, Znrf1, Bmp2, Ung, Abcf1, Glod4, Ca9, Mboat2, Gm20422, Tifa, Myef2, Ifnl2, Mis18a, Wasf1, Gpr75, Ier3, Grik3, Fam228a, Mrpl10, Zfp62,
Kcnk10, Mri1, Zfp217, Abitram, Cript, Cd86, Kcng1, Ubap2, Myt1l, Slc7a9, Mfsd6, M6pr, Acp3, Slurp1, Plcd1, Slc25a27, Senp6, Copa, Pygo2, Tbcb, Eml5, Rgs20, A930033H14Rik, Tars3, Cox7a2l,
Impa1, Rpp30, Map7d3, Sp1, Ppp2r5d, Rubcn, Cntrl, Rps28, Epb41l3, Cd55, Grin2c, Slc17a8, Dcaf15, Tarbp1, Mettl3, Itsn2, Wnt3a, Ttc7, Arrdc3, Itga3, Rhbg, Alg12, Rnf168, G2e3, Vat1,
Pag1, Glb1l2, Pi16, Bbs10, Pcnx1, Fech, Lrrc17, Gm8206, Tnfrsf18, Bcl7a, Cckar, Cd36, Il16, Mbnl2, Vma22, Cramp1, Arhgap44, Tbl1xr1, Srrm3, Chst14, Itga11, Golga3, Ppp1r16b, Mtif3, Paics,
Ccdc116, Arhgef39, Nck1, Dpm2, Dsel, Mc1r, Epb41l4a, Tmem175, Zfp791, Decr2, Dap, Tesk1, Cfl2, Stag1, Gtf3c3, Uqcc4, Cep41, Kcnh5, Ubn1, Grb14, Rdh8, Nhlrc4, Entrep2, Zkscan6, Fam135a,
Prdm12, Rhobtb1, Gpr17, Cndp2, Tsacc, Zbtb33, Mvp, Wdr33, Fn3krp, Cnot10, St7, Afg3l1, Eef1akmt2, Pld5, Mfsd2a, Arc, Myrf, Nacad, Arhgap23, Cstf2t, Hoxd13, Rps10, Wbp4, Anp32a, Sdc4,
B3galt6, Ptges, Rpl30, Pde6a, Ccdc110, Slc45a3, Smoc1, Peli1, Pfas, Man2b2, Kcnc2, Retreg3, Tcerg1, Il27ra, Slc37a3, Lnpk, Lrrn4, Adnp, Mgrn1, Bag6, Nmrk1, Prkab2, Elavl1, Cfap97d2, Abcd3,
Myo9a, Marveld2, Dcaf8, Klf13, Sh3glb1, Ggnbp1, Ano1, Shld1, Ppp1r9a, Hras, Arl13b, Lage3, Morn1, Pla2g2d, Ap2a2, Mrps26, Egln3, Tnfrsf21, Pamr1, Gng7, Foxa2, Gabbr2, Apba1, Prpf4b, H2ac15,
Ltv1, Zfp119a, Gna15, Chst3, Thap4, Htr4, Rsbn1l, Cebpz, Mark3, Cpq, Eif3a, Arcn1, Mob3c, Tdp2, Col6a4, Fgf12, Tsen2, Nkx2-3, Ephb2, Serpina3i, Rit1, D16Ertd472e, Cmklr1, Commd4, Ddx43,
Gm15517, Arfgef3, Slc45a4, Or2b11, Syne3, Phactr4, Ndufaf1, Bpgm, Eea1, Arhgap4, Zfp839, Itgav, Zfp85, Klhdc8b, Capza2, Dhx9, Ubash3b, Chst12, 4930544L04Rik, Il9r, Polr3k, Slc66a1, Septin4, Gnptg, Ddx3y,
B930094E09Rik, Capn10, Rnf14, Mdm4, B630019K06Rik, Gpatch3, Cox18, Ipo5, Traf3ip2, Ampd1, Dnmt3a, S100a16, Nde1, Trim8, Gpr153, Khdrbs3, Peg10, Csrp1, Scn5a, Lypla2, B4galt6, Dbr1, Snrpg, Map2k3, Gm20458,
Krtap4-2, Smarcd3, Rad9a, Cherp, Stard3nl, Fzd5, Lpcat1, Gm4131, Prpf18, Nox4, Zfp1007, Ccdc180, Saxo4, Topaz1, Spmip7, Wnk4, Npcd, Mafg, Nsmce3, Pnpla8, Copz1, Bcl7b, Fabp3, Wdr53, Slx1b,
Tead3, Csrnp1, Tmem141, Ppic, Phf19, Lrriq3, Rbpj, H2az1, Exoc7, Pskh1, Nmral1, Aox4, Tcta, Zfp111, Igf1r, Golga7, Adora2b, Rragd, Gm49486, Ercc2, Dpp9, Scamp4, Maged2, Mib1, Adam18,
Gne, Nlrc5, Kif1b, Efna3, Sema5a, Trpv1, Ccdc85b, Jtb, Cbl, Dnajc24, Cdnf, Strip1, Lmo1, Mrpl16, Qrsl1, Kcnq4, Ang, Ccdc62, Fer1l5, Kptn, Igfals, Cpt1a, Ppip5k1, Sec31a, Slc35a4,
Fmnl2, Acap3, Havcr2, Gpatch8, Slc35b3, Scamp1, Adgrb2, Cnn3, Med4, Pald1, Adap2, Rapsn, Smad9, Clptm1, Scnm1, Zfp11, Ankfy1, Sec14l2, Isoc1, Zfp248, Sez6l, Odad1, Hnrnph3, Parg, Krt82,
Rax, Glis3, Pkd1, Kcnb1, Ing2, Rab5b, Ggct, Stard7, Arfgap3, Mex3d, Prdm2, Atg9a, Cacnb3, Ikzf5, Pcolce, Cxcl2, Serpine2, Ints6l, Pcgf2, Cep57, Fam229b, Ppdpf, Hbs1l, Prss54, Gng12,
Mlkl, Lpcat3, Anapc2, Tsc22d2, Rps16, Hgh1, Ccne2, Gys1, Cenpc1, Abca14, Dennd2d, Slc35g1, Mfsd2b, Wdr5, Cyth1, Cd2, Ube2w, Cox8a, Olfm3, Krt5, Trub1, Ms4a13, Kat5, 4930522L14Rik, Commd8,
Myoz3, Senp3, Dmrt2, Rin1, Kbtbd8, Bbc3, Slc22a21, Hs3st5, Rnf214, Rae1, Rpl10l, Myom1, Gper1, Ckm, Ccdc127, Septin6, Cacng5, Arhgap42, Hk2, Pde10a, Lrpprc, Cdh16, Trappc4, Mrpl42, Sdhd,
Crk, Gramd1c, Akirin2, Tsc22d1, Zfp974, Lrrc31, Rab21, Chd7, Scfd1, Cebpd, Acot7, Ston2, Grip2, Cidea, Mapk15, Iqcm, Mrpl1, Gm5148, Lekr1, Dcun1d3, Cacul1, Zfp945, Carm1, Letm2, Comp,
Osbpl3, Rab38, Mapk9, Ddah1, Prr18, Pcdhb15, Rasl10a, Bace1, Atrip, Zfand1, Mmp15, Trpc4, Gm10135, T, Phf1, Bcl6, Srrm2, Ccdc43, Pecr, Nfam1, Selenow, Gstm5, Imp3, Lrrc4b, Fam98a,
Ikbkg, Nek8, Dmc1, Thsd7b, Lpar2, Amot, Septin2, Sppl2a, Zfp930, Aga, Gipc2, Ramp2, Wac, Icam5, Gon7, Chrdl2, Nfkbil1, Fam161a, Efhc1, Gtf3c4, Angpt2, Ybx3, Riok2

Transcription factor: Tet1 (tet methylcytosine dioxygenase 1)
